Colius leucocephalus: curated Gene Ontology annotations
Source: UniProt-GOA
Evidence codes: ISS sequence or structural similarity

mitochondrial inner membrane (cellular component, GO:0005743)
- MT-CYB (Cytochrome b): located in, ISS
